MP_PRENATAL_GROWTH_RETARDATION
Mus musculus, MSigDB 2026.2.Mm, Mammalian Phenotype Ontology

slow or limited development during the prenatal period

Exact source: MP:0010865

Members (890):
4933427D14Rik, a, Abca1, Abi1, Acaca, Ace, Actb, Actg1, Actr5, Acvrl1, Adamts9, Adar, Aff4, Ago2, Akap13, Akap17b, Alas1, Alg10, Alg3, Alg6, Alg8, Alkbh1, Aloxe3, Alppl2, Alx3,
Amot, Anapc15, Ankmy2, Ankrd17, Anks6, Anln, Apela, Apex1, Aplp2, Arc, Arf4, Arglu1, Arhgef12, Arhgef7, Arid3b, Arih2, Arnt, Asap1, Asb2, Asf1a, Atad3a, Atg101, Atg13, Atmin, Atp13a1,
Atp1b1, Atp2c1, Atxn2l, Aurka, Axin1, B4galt5, Baiap2, Bap1, Barx1, Bcar1, Bcas3, Bicra, Bicral, Birc6, Blm, Bltp1, Bmp4, Bmp8b, Bmpr2, Bptf, Braf, Brap, Brat1, Brca1, Brca2,
Brd1, Brd2, Brd4, Brd7, Brk1, Brwd3, Btaf1, Btbd7, Bub1b, C1galt1c1, C1qbp, C2cd3, Cables2, Calu, Cand1, Carnmt1, Cars2, Casc3, Cc2d2a, Ccdc186, Ccdc8, Ccdc93, Ccm2, Ccnc, Ccnq,
Cct5, Cdan1, Cdc25a, Cdh2, Cdh5, Cdk10, Cdk13, Cdk5rap3, Cdkn1c, Cdnf, Celf1, Celf4, Cenpa, Cenpc1, Cep20, Cep83, Cert1, Cflar, Champ1, Chchd1, Chchd4, Chd2, Chd7, Chm, Chp1,
Chrnd, Chtop, Clcc1, Clint1, Cmtr2, Cnbp, Cnnm2, Cnot10, Col27a1, Colgalt1, Commd1, Cops3, Cops5, Cops8, Coq6, Coq7, Cox18, Cox7c, Cpap, Cplane1, Cpox, Cr1l, Crebbp, Cript, Crtap,
Csde1, Csf2, Csk, Csnk2b, Ctnnb1, Ctu1, Cul4b, Cul5, Cul7, Cwc27, Cxadr, Cxcr4, Cybb, Cyc1, Cycs, Dad1, Dapk3, Dars1, Daxx, Dcp1a, Ddi2, Ddx10, Ddx11, Ddx18, Ddx21,
Ddx3x, Ddx6, Dennd1a, Derl1, Dhcr7, Dhrs3, Dhx29, Dhx30, Diaph3, Dlc1, Dld, Dlg1, Dlg5, Dlk1, Dll4, Dlx3, Dnaaf2, Dnm1l, Dnmt3b, Dnttip1, Dot1l, Dph1, Dph3, Dpy30, Drgx,
Dync2i1, Dync2i2, Dyrk1a, E2f4, Eef1d, Eef2, Efl1, Efnb2, Eftud2, Egr1, Ehmt1, Ehmt2, Eif3e, Eif3m, Eif4b, Eif4g2, Eif4h, Eif5b, Elavl1, Elf5, Eloa, Elof1, Elp1, Elp3, Emb,
Emg1, Emsy, Eng, Enpp2, Ep300, Ephb4, Ercc1, Erf, Erg, Ern1, Esrp1, Esrrb, Esx1, Etv2, Etv6, Exoc3l4, Exosc1, Eya1, Ezh2, F2r, F3, Fadd, Faf2, Fah, Fanca,
Fancd2, Fbxl12, Fbxl19, Fbxl5, Fbxw11, Fbxw7, Fbxw8, Fdft1, Fen1, Fgd1, Fgf16, Fgf3, Fgf8, Fgfr1, Fgfr1op2, Fgfr2, Fgfrl1, Fhod3, Fitm2, Fkbp10, Flii, Flrt3, Flt4, Fn1, Folr1,
Foxh1, Foxj1, Foxo1, Fras1, Frs2, Fst, Fubp1, Fzr1, G3bp1, Gab1, Gadd45gip1, Gapdh, Gapvd1, Gata2, Gata4, Gata6, Gclc, Gcn1, Gdi2, Ghr, Gins3, Gjb2, Gjb3, Gjc1, Gldc,
Gli3, Glmn, Gm22317, Gm3867, Gm42742, Gmeb2, Gna13, Gne, Gnl3, Gnpda1, Gnpnat1, Golga7, Got2, Gpaa1, Grb10, Greb1l, Grhl2, Grhl3, Grk2, Gtf2i, Gtf2ird1, Gtpbp8, H2-Oa, H3f3b, Hacd1,
Hacd2, Hadha, Hand1, Hand2, Hand2os1, Has2, Haus4, Hdac1, Hdac2, Hhex, Hibch, Hic2, Hif1a, Hira, Hk2, Hmga2, Hmox1, Hnf1b, Hnf4a, Hnrnpd, Hnrnpu, Hsd17b12, Hsd17b2, Hspd1, Htr2b,
Hus1, Huwe1, Hyls1, Ift140, Ift172, Ift25, Ift46, Ift52, Ift57, Ift88, Igf1r, Igf2, Igf2bp1, Ilk, Inf2, Ino80, Ino80c, Ino80d, Ints10, Ints15, Ipmk, Ipo4, Ipo9, Ippk, Irs1,
Irx1, Itga3, Itga5, Itgav, Itgb1, Itpk1, Itpr1, Iws1, Jag1, Jarid2, Jmjd6, Jun, Junb, Jup, Kat2a, Kat7, Kctd10, Kctd5, Kdm2a, Kdm6a, Kdm8, Kif20b, Kif2a, Kirrel1, Klf2,
Klf8, Kmt2b, Kras, Krit1, Krt14, L3mbtl2, Lama1, Lamtor2, Larp1, Lats2, Letm1, Lgr4, Lias, Lig1, Lig3, Lig4, Lipt2, Lmbrd1, Lonp1, Lrp1, Lrpprc, Ly6e, Lztfl1, Mab21l2, Mad2l1bp,
Mad2l2, Maf, Magoh, Maml1, Manf, Map3k20, Map4k4, Mapk1, Mapk14, Mapk7, Maz, Mb, Mcl1, Mcm4, Mdfi, Mdh2, Mdm2, Mecr, Med1, Med13l, Med16, Med23, Med31, Mef2c, Meg3,
Meis2, Men1, Mesp1, Mfn1, Mgat1, Mib1, Mideas, Mir127, Mitf, Mlst8, Morc2a, Morrbid, Mpi, Mrm3, Mrpl22, Mrpl3, Mrpl41, Mrpl44, Mrpl58, Mrps18c, Mrps22, Mrps25, Msl1, Msx2, mt-Rnr2,
Mtap, Mterf3, Mtf1, Mtfmt, Mthfd1, Mthfd1l, Mthfd2, Mtor, Mttp, Mtx1, Myc, Mycn, Myh10, Myh9, Myl2, Myl7, Myo1h, Myocd, Myrf, Naa50, Nabp2, Naca, Ncoa6, Ncor2, Ncstn,
Ndel1, Ndufaf8, Ndufb5, Ndufs7, Nedd4, Nf1, Nfe2l1, Nhlrc2, Nkx2-5, Nmnat2, Noa1, Nobox, Nog, Nos3, Notch1, Notch2, Npat, Nr2f1, Nr4a3, Nr6a1, Nsa2, Nsdhl, Nsmce1, Nsmce2, Nsun4,
Nubp2, Numb, Nup133, Nup54, Oga, Ola1, Onecut1, Opa1, Otx2, Ovol2, P4ha1, P4hb, Pabir1, Pak1ip1, Pak2, Pak4, Pard3, Parva, Paxip1, Pcgf1, Pcgf6, Pclo, Pcnp, Pcnt, Pcsk5,
Pdcd2, Pdgfa, Pdgfra, Pdha1, Pdhb, Pdpk1, Pds5a, Pds5b, Pdzrn3, Peg10, Pelo, Pepd, Pex5, Pfdn5, Pgm1, Pgp, Phgdh, Pibf1, Picalm, Piezo1, Pign, Pigq, Pik3c2a, Pik3c3, Pik3ca,
Pir, Pkd1l1, Pkdcc, Pkm, Pknox1, Plcg1, Plk2, Plod3, Plpp3, Pmm2, Pnn, Pnpla6, Pofut1, Poglut1, Polb, Pole4, Polg, Polr1d, Por, Ppard, Pparg, Ppfibp1, Ppox, Ppp1r35, Prdm1,
Prdm15, Prkar1a, Prkci, Procr, Prpf4b, Prpf8, Psat1, Psen1, Psip1, Psmd4, Psmf1, Psmg1, Psph, Ptbp1, Pten, Ptges3, Pth1r, Ptk2, Ptpmt1, Ptpn11, Ptpn12, Ptpn23, Ptpn9, Ptprb, Ptprj,
Qki, Rad23b, Rad51d, Rad54l2, Rad9a, Rad9b, Raf1, Ramac, Rasip1, Rb1, Rb1cc1, Rbbp6, Rbm12, Rbm24, Rbms1, Rbpj, Rdh10, Rest, Rev3l, Rexo1, Rfc1, Rgcc, Rgl1, Rheb, Rictor,
Rif1, Rnaseh2b, Rnf31, Rnf7, Rnh1, Romo1, Ror2, Rpl29, Rpl38, Rpl5, Rprd2, Rps27, Rps7, Rpsa, Rrn3, Rrp8, Rtel1, Rtl1, Rttn, Rybp, Ryk, Ryr1, Ryr2, Samd1, Sart3,
Sash1, Sass6, Sav1, Sc5d, Scrib, Sdr9c7, Secisbp2, Sephs1, Sepsecs, Septin11, Setd1b, Setd2, Setd5, Sfmbt2, Sfr1, Sh3pxd2a, Shh, Sin3b, Sinhcaf, Six1, Skic3, Slc12a5, Slc19a1, Slc20a1, Slc25a1,
Slc25a26, Slc25a32, Slc2a1, Slc30a9, Slc33a1, Slc35b4, Slc36a1, Slc39a1, Slc39a2, Slc39a4, Slc43a2, Slc7a7, Slc8a1, Slk, Smad2, Smad4, Smad5, Smc6, Smg6, Smg9, Smim26, Smn1, Smo, Smpd3, Smyd1,
Snai1, Snrnp40, Snrnp70, Sox17, Sox2, Sox7, Sp2, Spint1, Sptan1, Sptlc1, Srd5a3, Srf, Srfbp1, Srsf10, Ss18, Ssr1, Ssr2, Ssr3, St14, Stag1, Stat3, Steep1, Stil, Stim1, Stk11,
Strip1, Stt3b, Stx1a, Sufu, Sugp1, Sumo2, Supt20, Supv3l1, Syna, Synb, T, Tacc3, Taf10, Taf13, Tal1, Tasor, Tbp, Tbx1, Tbx20, Tcerg1, Tcf20, Tcf21, Tcof1, Tdg, Tedc1,
Tek, Tenm4, Tet1, Tfam, Tfap2c, Tfdp1, Tfpi, Tfrc, Tgds, Tgfb1, Tgfbr1, Tgfbr2, Tgfbr3, Tgif1, Thap1, Thoc6, Tiprl, Tjp1, Tm2d1, Tm9sf2, Tm9sf3, Tmed2, Tmem100, Tmem216, Tmem38b,
Tmem70, Tmem94, Tmod1, Tnnt2, Tonsl, Top2b, Tox4, Tpm2, Tpt1, Traf7, Traip, Trappc4, Trim28, Trim33, Trim59, Trip12, Trp73, Tsc1, Tsc2, Tsen15, Ttbk2, Ttn, Tubgcp4, Ubb, Ube2c,
Ube2l3, Ubfd1, Ubn2, Ubp1, Ubr5, Ubxn2a, Ubxn7, Uchl5, Ugdh, Uggt1, Uhrf1, Uqcc3, Uqcr10, Urm1, Usb1, Usp22, Usp8, Utf1, Vac14, Vangl2, Vcan, Vcl, Vhl, Vps25, Vps26a,
Vps4b, Vps53, Vps54, Vrtn, Wasf2, Wasl, Wbp11, Wdfy3, Wdr11, Wdr48, Wdr59, Wdr62, Wiz, Wnk1, Wnt2, Wt1os, Xbp1, Xist, Xpa, Xrcc2, Xrcc4, Xrcc5, Xrn1, Ybx1, Ywhaq,
Zbtb17, Zc3h13, Zdhhc15, Zeb1, Zfat, Zfc3h1, Zfp148, Zfp296, Zfp36l1, Zfp503, Zfp871, Zfp949, Zic3, Zmym2, Zwilch
